Gene set: Hsp90 protein binding
Species: Homo sapiens
Database: Harmonizome dataset GO Molecular Function Annotations 2025
Description: Interacting selectively and non-covalently with Hsp90 proteins, any of a group of heat shock proteins around 90kDa in size. (Gene Ontology, GO_0051879)
Link: http://amigo.geneontology.org/amigo/term/GO:0051879
Set type: molecular function
Association: gene-molecular function associations from curated gene annotations
Measurement: association by literature curation

Genes (36):
AHR AHSA1 BMAL1 CHORDC1 CSNK2A2 CYP1A1 CYP2E1 ERN1 FKBP6 GBP1 HDAC6 HDAC8 HIF1A HSF1 KDR MAPT NOD2 NPAS2 NR3C1 PACRG PPEF2 PPID PPP5C PTGES3 PTGES3L
RPS3 SLC12A2 STIP1 STUB1 TELO2 TSC1 TSC2 TTC4 UNC45A UNC45B USP19
